positive regulation of male germ cell proliferation
Mus musculus, Gene Ontology annotations

Any process that activates or increases the frequency, rate or extent of male germ cell proliferation.

Identifier: GO:2000256
Parent terms: is a positive regulation of germ cell proliferation; is a positive regulation of reproductive process; is a regulation of male germ cell proliferation
Regulates: positively regulates male germ cell proliferation
Aspect: biological process
Evidence codes: IMP mutant phenotype; ISO sequence orthology

Genes annotated directly (3):
- Il18 (interleukin 18): involved in, ISO
- Src (src proto-oncogene, non-receptor tyrosine kinase): involved in, ISO
- Cib1 (calcium and integrin binding 1): involved in, IMP PMID:16982698
